Inositol Phosphate Metabolism
Homo sapiens, PathWhiz, Enrichment Map gene sets

Identifier: PW088275

Genes (14):
- IMPA1 (inositol monophosphatase 1)
- INPP1 (inositol polyphosphate-1-phosphatase)
- INPP4A (inositol polyphosphate-4-phosphatase type I A)
- INPP4B (inositol polyphosphate-4-phosphatase type II B)
- IP6K1 (inositol hexakisphosphate kinase 1)
- IPMK (inositol polyphosphate multikinase)
- IPPK (inositol-pentakisphosphate 2-kinase)
- ISYNA1 (inositol-3-phosphate synthase 1)
- ITPK1 (inositol-tetrakisphosphate 1-kinase)
- ITPKA (inositol-trisphosphate 3-kinase A)
- MINPP1 (multiple inositol-polyphosphate phosphatase 1)
- NUDT3 (nudix hydrolase 3)
- PPIP5K1 (diphosphoinositol pentakisphosphate kinase 1)
- SYNJ1 (synaptojanin 1)
